Gene list: MESSA SOFT TISSUE
Species: Homo sapiens
Database: Enrichr library Cancer Cell Line Encyclopedia
Set type: genes highly expressed in a cancer cell line relative to other lines
Resource: https://portals.broadinstitute.org/ccle/home

Genes (185):
EPYC, LOC100507054, TYRP1, DCN, PLAC9, SKIDA1, PCGEM1, CNKSR2, OR51B6, LINC01618, HOXC8, MIR99AHG, DUSP13B, SALL4, CCRL2, HSD17B14, P2RX6, HSPB2, LRRC8D, PTCH1, KCNH3, MMRN2, TNFSF9, ANKRD34A, SH3BGR,
KAZALD1, IRGC, IGFN1, LYG2, KERA, BATF2, NR2F1, DNM3OS, LOC158376, SEBOX, NOL6, CARD9, CCDC8, ASCC1, TMEM213, MAMSTR, AK5, CDR1, KAT6B, CFHR2, TEX19, KNDC1, PRPH2, HRC, AKR1C4,
ZNF326, MROH9, PKD1L1-AS1, GABRA2, ATP6V0A4, FGFBP3, PCDH19, ARG2, EWSAT1, SFRP4, RERGL, SNCG, LDB3, LOC100507461, SLIT2-IT1, RIMS4, PALM3, RSPO3, NPY6RP, LRFN5, PRX, PCDH10, CRB1, ZNF280A, LOC286370,
CYP26A1, PRRT1, C1orf54, STAU2, AMELY, LAMC3, ISL1, RARB, CCR10, MRO, TRPM7, PRSS35, ENO1, KCNJ16, HCCS, S1PR5, GSG1, TMEM59L, RAB3IP, HTR7P1, PYGM, LOC201477, DMRTA2, LOC100128881, RGS3,
FLT4, ADRA2C, PPP3CA-DT, NYAP2, TAKR, ZIC4, SMTNL2, GJC2, CUTC, FBXO36, LOC100505784, SPOCK3, CASP9, LOC100652980, RBMS3, RAD51B, ADAM21, C19orf81, SOST, LIN7B, CBX8, SNAPC2, LYPD4, SLC17A7, PLCD4,
LMF1, CD248, MYOC, CCDC7, CHMP1B, ASXL3, MROH2A, FXYD1, SLC30A8, SIGLEC11, NLGN1, BARX1, PRPH, ADAM7, GNAL, SSBP4, AP4E1, LBX1, SARDH, LOC144817, GPR20, LINC00901, SOX8, SLC25A28, LOC100507106,
MOS, LIN28A, LOC100506371, CCDC178, RDH10, RPL13AP17, AKAP5, RASL10A, CDC14C, LOC100507480, PIK3C2G, PTGER4, SMPX, RNF151, BOC, LTF, KCNJ2, LHX9, FSCB, LOC100505947, EYA4, NOS3, KLHL3, CCR1, FAM110D,
MYOT, PLA2G3, SRD5A2, ADAMTSL5, MMP10, PPP1R1C, SERPINB9P1, SOSTDC1, SLC39A8, BEST3
